microRNA set: Plxnc1
Species: Mus musculus
Database: miEAA, miRTarBase mature

microRNAs (13):
- mmu-miR-200b-3p
- mmu-miR-200c-3p
- mmu-miR-2861
- mmu-miR-3086-3p
- mmu-miR-3091-3p
- mmu-miR-344d-3p
- mmu-miR-344e-3p
- mmu-miR-369-3p
- mmu-miR-374b-5p
- mmu-miR-410-3p
- mmu-miR-429-3p
- mmu-miR-509-5p
- mmu-miR-880-3p
